microRNA set: regulation of fibroblast apoptotic process (GO:2000269)
Species: Rattus norvegicus
Database: miEAA, GO Annotations indirect mature

microRNAs (5):
rno-miR-181a-5p rno-miR-30a-5p rno-miR-30b-5p rno-miR-30c-5p rno-miR-34a-5p
